Organism: Homo sapiens
Source: Harmonizome dataset HMDB Metabolites of Enzymes
Set type: metabolite
Association: protein-metabolite associations by manual literature curation
Measurement: association by literature curation

Genes (34):
APOA1, APOA4, APOA5, APOB, APOC3, APOE, CD36, CEL, CES1, CETP, CPT1A, CPT1B, CPT2, DGAT1, DGAT2, LIPA, LIPC, LIPE, LIPF, LIPG, LPL, MGLL, MOGAT1, MOGAT2, MOGAT3,
MTTP, P4HB, PLB1, PNLIP, PNLIPRP1, PNLIPRP2, PNPLA3, PNPLA4, SLC27A1

Set: TG(22:4(7Z,10Z,13Z,16Z)/24:1(15Z)/18:4(6Z,9Z,12Z,15Z))
Link: http://www.hmdb.ca/metabolites/HMDB54769
